# TRIM10

Organism: Homo sapiens
Source: Enrichr library BioPlex 2017
Set type: proteins that physically interact with the named protein or belong to its complex
Resource: http://bioplex.hms.harvard.edu/

Genes (13):
EMILIN3 FAM193B KLHL41 MTMR1 POLRMT TBK1 TRIM35 TRIM44 TRMT61B WIZ ZMYM2 ZNF324 ZNF624
